glycine:2-oxoglutarate transaminase activity
Xenopus tropicalis, Gene Ontology annotations

Catalysis of the reaction: glycine + 2-oxoglutarate = glyoxylate + L-glutamate.

Identifier: GO:0047958
Synonyms: glutamate-glyoxylate transaminase activity; glycine:2-oxoglutarate aminotransferase activity; L-glutamate:glyoxylate aminotransferase activity
Parent terms: is a amino acid transaminase activity
Aspect: molecular function
Evidence codes: IEA electronic annotation

Genes annotated directly (1):
- aadat (aminoadipate aminotransferase): enables, IEA
